Organism: Drosophila melanogaster
Source: Gene Ontology annotations
Aspect: biological process
Evidence codes: IDA direct assay; IGI genetic interaction; IMP mutant phenotype; NAS non-traceable author statement; TAS traceable author statement

Genes annotated directly (60):
- Ac3 (Adenylate cyclase 3): involved in, IMP PMID:22679392
- Adar (Adenosine deaminase acting on RNA): involved in, IMP PMID:22531175
- Atx2 (Ataxin-2): involved in, IMP PMID:23687047; IMP PMID:23687048
- Bdbt (Bride of doubletime): involved in, IMP PMID:24210908
- Bx (Beadex): involved in, IMP PMID:15550987
- CkIIalpha (casein kinase IIalpha): involved in, IMP PMID:12447397; IMP PMID:19144847
- CkIIbeta (Casein kinase II beta subunit): involved in, IMP PMID:19144847
- Clk (Clock): involved in, NAS PMID:11715043; TAS PMID:12486701; IMP PMID:12809606; IMP PMID:12839998
- CrebB (Cyclic-AMP response element binding protein B): involved in, NAS PMID:11715043
- cry (cryptochrome): involved in, IMP PMID:17068124
- cu (curled): involved in, IMP PMID:19966839
- Cul3 (Cullin 3): involved in, IMP PMID:22879814
- cyc (cycle): involved in, TAS PMID:12486701
- dco (discs overgrown): involved in, IMP PMID:17893330; IMP PMID:18957703
- Dh44 (Diuretic hormone 44): involved in, IMP PMID:24766812
- disco (disconnected): involved in, IMP PMID:11264660; IMP PMID:11715043
- dlg1 (discs large 1): involved in, IMP PMID:18171947
- dome (domeless): involved in, IMP PMID:22305007
- dysc (dyschronic): involved in, IMP PMID:22532808
- fbl (fumble): involved in, IMP PMID:24058333
- Fmr1 (Fragile X messenger ribonucleoprotein 1): involved in, IMP PMID:12176363; IMP PMID:15964283; IMP PMID:20463240
- foxo (forkhead box, sub-group O): involved in, IGI with InR PMID:24690889
- hop (hopscotch): involved in, IMP PMID:22305007
- Hr51 (Hormone receptor 51): involved in, IMP PMID:22658597
- Ih (I[[h]] channel): involved in, IMP PMID:22574167
- Ilp2 (Insulin-like peptide 2): involved in, IMP PMID:24690889
- Ilp3 (Insulin-like peptide 3): involved in, IMP PMID:24690889
- Irk1 (Inwardly rectifying potassium channel 1): involved in, IMP PMID:23010658
- ITP (Ion transport peptide): involved in, IMP PMID:25031396
- jet (jetlag): involved in, IGI with tim PMID:17068124
- kairos (kairos): involved in, IMP PMID:33274675
- kay (kayak): involved in, IMP PMID:23175847
- Kdm5 (Lysine demethylase 5): involved in, IMP PMID:21960634
- lark (lark): involved in, TAS PMID:12015613; IMP PMID:22653887
- Mef2 (Myocyte enhancer factor 2): involved in, IMP PMID:20427646
- Mid1 (Mid1): involved in, IMP PMID:24639627
- mir-279 (mir-279 stem loop): involved in, IMP PMID:22305007
- na (narrow abdomen): involved in, IDA PMID:24223770; IMP PMID:24223770; IMP PMID:24639627
- nej (nejire): involved in, IMP PMID:17635913
- Nf1 (Neurofibromin 1): involved in, IMP PMID:11567138
- NPF (neuropeptide F): involved in, IMP PMID:16894172
- Oga (O-GlcNAcase): involved in, IMP PMID:23395175
- Ork1 (Open rectifier K[+] channel 1): involved in, IMP PMID:16407545
- Pdf (Pigment-dispersing factor): involved in, IMP PMID:10619432; NAS PMID:11715043; TAS PMID:12015613; IMP PMID:12975658; 3 more
- Pdfr (Pigment-dispersing factor receptor): involved in, IMP PMID:19621061
- per (period): involved in, IMP PMID:11264660; NAS PMID:11715043; NAS PMID:12015613; TAS PMID:12626480; 3 more
- Pka-R2 (Protein kinase, cAMP-dependent, regulatory subunit type 2): involved in, IMP PMID:10781603; NAS PMID:11715043
- qsm (quasimodo): involved in, IMP PMID:21530261
- S6kII (Ribosomal protein S6 kinase II): involved in, IMP PMID:19144847
- sgg (shaggy): involved in, NAS PMID:11715043
- slmb (supernumerary limbs): involved in, IMP PMID:12432393
- sxc (super sex combs): involved in, IMP PMID:23395175
- tara (taranis): involved in, IMP PMID:26096977
- Tdc2 (Tyrosine decarboxylase 2): involved in, IMP PMID:24348200
- tim (timeless): involved in, IGI with jet PMID:17068124; IMP PMID:33078445
- tyf (twenty-four): involved in, IMP PMID:21331043
- unc79 (uncoordinated 79): involved in, IDA PMID:24223770; IMP PMID:24223770
- unc80 (uncoordinated 80): involved in, IDA PMID:24223770; IMP PMID:24223770
- upd1 (unpaired 1): involved in, IMP PMID:22305007
- vri (vrille): involved in, NAS PMID:11715043

Complexes and other annotated entities (1):
- Sodium leak channel complex: involved in, IDA PMID:24223770

GO term: locomotor rhythm
The rhythm of the locomotor activity of an organism during its 24 hour activity cycle.
Identifier: GO:0045475
Parent terms: is a locomotory behavior; is a circadian behavior
